Organism: Mus musculus (genes given as human orthologs)
Source: Harmonizome dataset MPO Gene-Phenotype Associations
Set type: phenotype
Association: gene-phenotype associations from phenotyping studies of knockout mice
Measurement: association by various assays depending on phenotype

Genes (10):
NKX2-8, ERRFI1, SFTPC, THBS1, HOXA5, NKX2-1, ANK3, PAM, GPR4, ROBO1

Gene set: abnormal bronchus epithelium morphology
any structural anomaly of the epithelial layer of the bronchi (Mammalian Phenotype Ontology, MP_0010943)
Link: http://www.informatics.jax.org/searches/Phat.cgi?id=MP:0010943
